Myb (Myb proto-oncogene, transcription factor)
Mus musculus, DoRothEA

Confidence scale: A (highest, curated) to E (lowest, predicted from motifs or co-expression)

Confidence A, negative mode of regulation (1):
Cd4

Confidence A, positive mode of regulation (27):
Anpep Bcl2 Ccna1 Cd34 Cebpa Col1a1 Ctsg Dhrs2 Elane Erbb2 Gstm1 Gstm2 Gstm3 Gstm6 Klf1 Lck Lmo2 Mat2a Myc Nmu Nr3c1 Rag2 Sim2 Sp3 Tk1
Was Wt1
